# 16778221-Table1

Organism: Homo sapiens
Source: Harmonizome dataset GeneSigDB Published Gene Signatures
Set type: PubMedID
Association: gene-PubMedID associations by PubMedID of publication reporting gene signature
Measurement: association by data aggregation

Genes (18):
- ALDOC (aldolase, fructose-bisphosphate C)
- AQP5 (aquaporin 5)
- CA2 (carbonic anhydrase 2)
- CP (ceruloplasmin)
- CSN1S2AP (casein alpha s2 like A, pseudogene)
- CSN2 (casein beta)
- IGFBP5 (insulin like growth factor binding protein 5)
- LBP (lipopolysaccharide binding protein)
- LCN2 (lipocalin 2)
- ME1 (malic enzyme 1)
- MMP12 (matrix metallopeptidase 12)
- OLAH (oleoyl-ACP hydrolase)
- PDE4B (phosphodiesterase 4B)
- PIGR (polymeric immunoglobulin receptor)
- SLC3A2 (solute carrier family 3 member 2)
- TF (transferrin)
- TGFB3 (transforming growth factor beta 3)
- TNFRSF21 (TNF receptor superfamily member 21)

Study: PMID:16778221
Link: http://genesigdb.org/genesigdb/signaturedetail.jsp?signatureId=16778221-Table1
